serosa of bladder
Mus musculus, Alliance of Genome Resources curated wild-type expression

The serosa of bladder (TS:22-TS:28). The outermost layer of the bladder is subdivided into serosa of bladder (TS:22-TS:28) and adventitia of bladder (TS:22-TS:28). Most of the bladder is covered by serosa, a serous-fluid-secreting outer epithelial surface of the bladder in contact with the coelomic cavity. The fundus (or dome) is surrounded by serosa, the rest of the bladder, in contact with the adjacent connective tissue, is covered by adventitia. The adventitia refers to the outer part of the bladder that is not exposed to the peritoneal cavity but is a connective tissue layer that binds it to the adventitia of adjacent organs. The proportion of the bladder covered by serosa and adventitia is stage dependant, with adventitia covering more of the bladder early in development, and the majority covered by serosa later in development. Contains nerve of serosa of bladder fundus (TS:22-TS:28).

Identifier: EMAPA:28661
Parent terms: part of outer layer of bladder
Child terms with annotated genes: serosa of bladder fundus (17)
Aspect: anatomical structure

Genes expressed here (69):
- 1110059G02Rik (RIKEN cDNA 1110059G02 gene): (TS27, RNA in situ); (TS23, RNA in situ)
- 4930555K19Rik (RIKEN cDNA 4930555K19 gene): (TS23, RNA in situ)
- Adad1 (adenosine deaminase domain containing 1): (TS23, RNA in situ)
- Anapc11 (anaphase promoting complex subunit 11): (TS23, RNA in situ)
- Atf2 (activating transcription factor 2): (TS23, RNA in situ)
- Bambi (BMP and activin membrane-bound inhibitor): (TS23, RNA in situ)
- Birc6 (baculoviral IAP repeat-containing 6): (TS23, RNA in situ)
- Bnc1 (basonuclin zinc finger protein 1): (TS27, immunohistochemistry) PMID:26923665
- Brd2 (bromodomain containing 2): (TS23, RNA in situ)
- Btf3 (basic transcription factor 3): (TS23, RNA in situ)
- Cic (capicua transcriptional repressor): (TS23, RNA in situ)
- Crip2 (cysteine rich protein 2): (TS23, RNA in situ)
- Cux2 (cut-like homeobox 2): (TS23, RNA in situ)
- E2f6 (E2F transcription factor 6): (TS23, RNA in situ)
- Ecrg4 (ECRG4 augurin precursor): (TS27, RNA in situ); (TS23, RNA in situ)
- Eif4h (eukaryotic translation initiation factor 4H): (TS23, RNA in situ)
- Emilin1 (elastin microfibril interfacer 1): (TS23, RNA in situ)
- Fblim1 (filamin binding LIM protein 1): (TS23, RNA in situ)
- Fbn2 (fibrillin 2): (TS23, RNA in situ)
- Foxp4 (forkhead box P4): (TS23, RNA in situ)
- Fut9 (fucosyltransferase 9): (TS23, RNA in situ)
- Gm4258 (predicted gene 4258): (TS23, RNA in situ); (TS27, RNA in situ)
- Hmgb1 (high mobility group box 1): (TS23, RNA in situ)
- Hmgb2 (high mobility group box 2): (TS23, RNA in situ)
- Hoxb13 (homeobox B13): (TS23, RNA in situ)
- Hoxc9 (homeobox C9): (TS23, RNA in situ)
- Hpgd (hydroxyprostaglandin dehydrogenase 15 (NAD)): (TS23, RNA in situ)
- Kcnk1 (potassium channel, subfamily K, member 1): (TS27, RNA in situ)
- Kpna2 (karyopherin subunit alpha 2): (TS23, RNA in situ)
- Ldb3 (LIM domain binding 3): (TS23, RNA in situ)
- Lgals1 (lectin, galactose binding, soluble 1): (TS23, RNA in situ)
- Lhx4 (LIM homeobox protein 4): (TS23, RNA in situ)
- Lims2 (LIM and senescent cell antigen like domains 2): (TS23, RNA in situ)
- Lmo1 (LIM domain only 1): (TS23, RNA in situ)
- Meis1 (Meis homeobox 1): (TS23, RNA in situ)
- Mpnd (MPN domain containing): (TS23, RNA in situ)
- Mrps17 (mitochondrial ribosomal protein S17): (TS23, RNA in situ)
- Muc15 (mucin 15): (TS23, RNA in situ)
- Myl9 (myosin, light polypeptide 9, regulatory): (TS23, RNA in situ)
- Ndrg2 (N-myc downstream regulated gene 2): (TS23, RNA in situ)
- Nfia (nuclear factor I/A): (TS23, RNA in situ)
- Nfib (nuclear factor I/B): (TS23, RNA in situ)
- Otp (orthopedia homeobox): (TS23, RNA in situ)
- Pitx2 (paired-like homeodomain transcription factor 2): (TS23, RNA in situ)
- Pknox1 (Pbx/knotted 1 homeobox): (TS23, RNA in situ)
- Plekhh1 (pleckstrin homology, MyTH4 and FERM domain containing H1): (TS23, RNA in situ); (TS27, RNA in situ)
- Pou3f1 (POU domain, class 3, transcription factor 1): (TS23, RNA in situ)
- Prr5l (proline rich 5 like): (TS27, RNA in situ); (TS23, RNA in situ)
- Ring1 (ring finger protein 1): (TS23, RNA in situ)
- Rtn2 (reticulon 2 (Z-band associated protein)): (TS23, RNA in situ)
- Satb1 (special AT-rich sequence binding protein 1): (TS23, RNA in situ)
- Sfrp1 (secreted frizzled-related protein 1): (TS22, RNA in situ); (TS23, RNA in situ)
- Six6 (sine oculis-related homeobox 6): (TS23, RNA in situ)
- Srebf2 (sterol regulatory element binding factor 2): (TS23, RNA in situ)
- St8sia6 (ST8 alpha-N-acetyl-neuraminide alpha-2,8-sialyltransferase 6): (TS23, RNA in situ)
- Stat3 (signal transducer and activator of transcription 3): (TS23, RNA in situ)
- Tfdp1 (transcription factor Dp 1): (TS23, RNA in situ)
- Tnnc2 (troponin C2, fast): (TS27, RNA in situ)
- Tomm6 (translocase of outer mitochondrial membrane 6): (TS23, RNA in situ)
- Tpm2 (tropomyosin 2, beta): (TS23, RNA in situ)
- Trim47 (tripartite motif-containing 47): (TS23, RNA in situ)
- Tspan12 (tetraspanin 12): (TS23, RNA in situ)
- Upk3bl (uroplakin 3B-like): (TS27, RNA in situ); (TS23, RNA in situ)
- Usf1 (upstream transcription factor 1): (TS23, RNA in situ)
- Xbp1 (X-box binding protein 1): (TS23, RNA in situ)
- Zcchc14 (zinc finger, CCHC domain containing 14): (TS23, RNA in situ)
- Zfp467 (zinc finger protein 467): (TS23, RNA in situ)
- Zfp90 (zinc finger protein 90): (TS23, RNA in situ)
- Zfr (zinc finger RNA binding protein): (TS23, RNA in situ)
